congenital limbs-face contractures-hypotonia-developmental delay syndrome
Danio rerio, Alliance of Genome Resources disease annotations

A syndrome that is characterized by congenital contractures of the limbs and face, resulting in characteristic facial features, hypotonia, and variable degrees of developmental delay and that has material basis in heterozygous mutation in the NALCN gene on chromosome 13q33.

Identifier: DOID:0081048
Synonyms: CLIFAHDD; CLIFAHDD syndrome; congenital contractures of the limbs and face, hypotonia, and developmental delay
Parent terms: is a autosomal dominant disease; is a autosomal recessive disease; is a syndrome; is a Muscle Hypotonia; is a Congenital Limb Deformities; is a Contracture; is a Developmental Disabilities; is a Craniofacial Abnormalities
Evidence codes: IEA electronic annotation

Associated genes (1):
- nalcn (sodium leak channel, non-selective): implicated via orthology, IEA based on NALCN (Hsa), unc-77 (Cel)
